microRNA set: Asap2
Species: Mus musculus
Database: miEAA, miRTarBase mature

microRNAs (3):
mmu-miR-26a-5p mmu-miR-466g mmu-miR-741-3p
